# extrinsic component of omegasome membrane

Organism: Danio rerio
Source: Gene Ontology annotations
Aspect: cellular component
Evidence codes: IBA biological aspect of ancestor

The component of the omegasome membrane consisting of gene products and protein complexes that are loosely bound to one of its surfaces, but not integrated into the hydrophobic region.

Genes annotated directly (1):
- atg14 (autophagy related 14): is active in, IBA

Identifier: GO:0097629
Synonyms: extrinsic to omegasome membrane
Parent terms: is a extrinsic component of organelle membrane; part of omegasome membrane
